SIX3
Mus musculus, Enrichr library JASPAR PWM Mouse 2025

Set type: genes with a predicted binding motif of a transcription factor near the promoter
Resource: https://jaspar.elixir.no/

Genes (1152):
Spatc1l, Gpnmb, Amdhd2, Mtpap, Timm44, C1galt1c1, Rab6a, Prlh, Lypla2, Kat14, Spata31h1, Simc1, NUTM2F, Hsd3b1, ZNF845, Slc25a14, Spidr, Fam110b, Plac1, SPATA31F1, DEFB132, Dnaaf4, Fgr, Cela3a, Or10g9,
Epx, Il34, Msantd5, Dnajb5, Thoc2, Myoz1, Fndc7, Ugdh, Chst4, Rplp2, Prr11, Cygb, Filip1, Pou2af1, Adamts18, Cdk5r2, Pcdhga5, TAS2R14, Trmt61a, Sacs, Plcz1, Ttr, Gca, Or3a1, Trim63,
Siae, PNMA6F, Bop1, Iglon5, OR14C36, Fabp2, Defa6, CLCA4, Pld4, Pmp22, Pxmp2, Or52r1, ACSM2B, Usp8, Pcdhb5, Cs, Cdh17, Gbp4, Atp5f1b, Tmem128, Sema3e, Hipk4, Slc4a9, Nrp1, Spag7, Soat1,
Pam16, Nmur2, Frmpd1, Dapk3, Clic6, Ctnna3, Borcs7, Vpreb1a, Vps72, Nav2, Percc1, Spmip9, OR4X2, MBD3L5, Ifnl2, Spty2d1, Lgalsl, Or5b3, Or2y1, Arpc1b, HLA-DMB, Asdurf, Lypla1, Arpc3, Dnase1,
Wnt3a, Or5d14, Grtp1, Acsm5, Tmem184a, FCGR2C, Egfl7, Pno1, Or4f17, Vsig1, Adgrf3, Lamb3, Sgk3, Tas2r138, Asap2, S100a4, Cers1, Vsig10l2, Pabpn1, Or11h7, Ggt5, Trim5, Adck1, Naa38, Or52d1,
Tmem200c, ZNF395, C1ra, Bglap, Grina, Tmem258, Myf6, Reep1, Sbds, Sult2b1, Ticrr, Ifna7, Cemip2, Tram2, Ubqlnl, Rnaseh2a, Ctsk, Srpk3, Cd209a, Ppy, Naaladl2, Muc4, Or5m11, Lpar3, Otop3,
Scn10a, Shoc1, Or2w3, Clybl, Rad21l, Zfp474, Bex4, Kat8, Sh3d19, Lpar4, KRT6C, Alg14, Racgap1, Sox17, Mrpl20, Xrcc5, Plppr4, Them6, Zrsr2, VN1R4, Tdrd12, Epg5, Npy1r, Pcdhb12, Aadacl2,
Dlc1, Cldn4, Acot4, Acod1, Emc2, Mepce, Amtn, Carns1, Ccdc150, Psmd9, Bcl11b, OR7E24, Chgb, Ermard, Ankrd22, Or9g4, Lad1, Ldb2, Pm20d1, Gatb, ZNF510, Ankrd35, Aqp2, Kdm4c, Or6c70,
Pp2d1, Pitrm1, Pomc, Pcdhb15, Plp2, Tesk1, Trim29, Naa30, Cttnbp2, Nlrp4e, CCL21, A4gnt, Zg16, Krt8, Mybphl, Ttc23, CYP4F12, Cd300lf, Nps, Pik3r2, Polr2i, Map7, Wnt2, Atf7ip, ZNF34,
Awat1, Cmc4, Or56a3, Ms4a18, Fbxw20, Slc68a1, Txn2, Dppa4, Psma5, B3gat3, Or52n2, Prl, Cacna1c, Mapre2, TMEM191B, Spop, Pcdhb4, Nckap1l, Otud6a, Prr14, Ccdc146, OR8K5, C8b, Or2a14, Mgat4d,
Pcdhb13, Dnajb11, Gpr119, Capza3, Asb14, Prkcb, Syt4, Calcr, Galnt6, Gnptab, Elfn1, Ugt1a7c, Spata2l, Mx1, Ell2, Slc4a3, Bsdc1, Tef, Mllt1, Iqcn, Chmp6, Unc13d, Lamtor3, Msx2, Gria1,
Pus7, Cyb5d1, Psmb2, RIMBP3C, Nudt16, SSX4B, Ear3, Rtl8c, Csrp3, OR10AG1, Dpp9, Dcun1d1, Ppp5c, Gys2, Pcdhgb5, Zscan5b, Or4c15, Ovch2, Mtrf1, Spink5, OR2T5, Morn3, Armc12, Ipp, LOC112694756,
Pou4f3, Prdm13, Cox7a2l, Tnk2, Apold1, Rnase12, Sycp3, Tmem185a, SLC22A9, Fbf1, Ppm1f, Suco, Slc22a13, Sppl2a, Lif, Comtd1, Srd5a1, Ntmt1, Gdf9, Tmem47, Or5m9, Tmem121, Irgm1, Etnppl, Tex38,
Cxxc1, Adgra2, Or6c76, Apcdd1, Iqgap1, Nbdy, Ino80c, Yeats2, LY6S, ST20-MTHFS, Or8b12, Cisd1, Kbtbd12, Adra1a, Ptpn1, Kidins220, Ccl5, Il17f, Or56b2, Scn11a, Ctrb1, Per1, PWWP4, Nppa, Nxf2,
Mcm3, Sap18, Bbs4, Plekha2, Garin4, Slc25a41, Iws1, Urb1, Myl6b, Got1l1, Med15, Dsg4, Pnpla2, IGFL4, Rora, Rps6ka5, Plscr1, Mmp12, Pml, Aldh4a1, Mmab, Slc38a1, Zbtb17, Ifnar1, Ccl27a,
H2bc13, Or4c3, Wnt9b, Vta1, Ddx47, Elac1, KRTAP4-5, Tlr3, Pappa2, Lrrn4cl, Gpm6b, Snn, Coil, Snrpb2, Eif4e1b, Bnip5, Or51d1, Tmed5, Ube2c, Ankle1, Setd2, Or8b8, DEFB105B, OR7A17, Itch,
Smpd1, Hbq1a, Zcwpw1, Deptor, Asah2, Lrrc10, Mylip, Nudt13, Gnb3, Pla2g2a, Srsf1, Ramac, Hmg20b, Tmem140, Uqcrq, Plppr2, Tifab, Prokr2, Mvb12a, Diras1, CLDN34, Sos1, Fmnl3, Stmn1, Prss58,
Gcgr, Or9i1, Rasl10a, Vrtn, Or8b3, Grk5, CES2, Bysl, SERPINA1, Nr1h4, Fbn1, Tln2, Ncf4, Pcdhgb7, Ctxn3, Tmbim1, OR4C16, Tia1, Iffo1, Bbs9, Tdrd9, Ccdc59, Macroh2a1, Hs3st3a1, Mmp13,
Sgms2, KRTAP4-3, S100a9, Kcnk2, Efemp1, INS, Mrps25, Ankmy1, Tecta, Rmi2, Akr1b10, Samhd1, Acsm4, Dusp29, Nat8, ZNF334, Dhx38, Tgif2, DCAF4L2, Actr8, Sptbn5, Wnk3, Mphosph9, OR7G1, ZNF561,
Cxcr2, Dbx1, Pld3, Lhfpl3, Slc4a10, Rb1cc1, Tbc1d12, OR8G5, Znhit2, Ccl8, Chek2, Pxdn, Mib1, OR5K4, Parvg, Nup43, SLC60A2, Cdc5l, Nlrp14, Actmap, Or4c12, Cdh15, Dqx1, Gmfg, Dram1,
ZNF688, Ttll1, Chd4, Cdh24, TAS2R3, ZNF747, Pdzk1ip1, Adam11, Flii, Tbcb, Il22, Rraga, Mrpl41, Kctd14, Alyref, Ckap2l, Stx19, Zfp57, Pip4k2c, Magea10, ZNF429, Ucma, Dnajc5, Tmem39a, Rgs3,
Eno4, Taf6, Tpgs1, OR52I1, H2bc18, Nol12, Pdia2, Il11ra1, Asic4, Dusp2, Ncapd2, CYP3A5, Rapgef1, Kcne4, Bola3, Mcts1, Or11h4, Kif4-ps, RBMY1D, Brinp3, Chia1, Prickle4, Smim45, Or51b6, Ccdc14,
OR5P2, Kcnrg, Rnf182, Mogs, Krt4, Ptpn20, MS4A6A, Spart, Nudt14, Dhrs3, Lmntd2, Rnf26, Plin4, Tmem143, Fam110a, Cd209b, Mindy3, Irgc, Gadd45gip1, Rbm8a, Otop1, Hspb3, Klrb1, Nfib, ZNF780A,
Trrap, Mrpl45, Faim, TNFRSF10D, Or56b1, Or5d3, Rcan1, OR5L1, Mrgprx1, CST9L, Arid3c, Dnali1, Chchd4, Mvp, Hs3st1, Ush2a, Rgs1, Muc19, Trappc9, Cass4, Prelid3b, Taf7l, Smarcd3, Tfip11, Pet117,
Abcd4, Cep135, Crtc1, Clec10a, OR4C45, Snrnp48, Sh2d1b1, Or4l1, Ces1g, Def8, Fshb, Mrgbp, Rptor, Osbpl5, Cpxcr1, Klhdc10, Adam28, Cby2, Champ1, Pomgnt2, Or5k3, Ubtfl1, Ppp1cb, ZNF23, Cd47,
Hspa12a, Slc7a13, Snrnp35, Adap2, Chrnb3, Nwd2, Exoc2, Wfdc12, Inhbc, HLA-DOB, REG1B, DNAH7, Thrb, Rubcnl, Stk4, Izumo1, Cstb, Smim29, Slc25a20, ZNF7, Cilp, Dnaaf6, Ciroz, Asphd2, Eif1ax,
Celf3, OR2AK2, Col25a1, Txnl4b, Dalrd3, Map4k5, Or10s1, Slc35g1, Apol7a, Bak1, Lrrc30, Rpn1, Cckbr, Sirpb1a, Mchr1, Lipn, Kif3c, Gpat2, Gtf3c2, Il2, Mageb18, Tbccd1, Qtrt1, Pex6, Kcnab1,
Zbp1, Or5d18, SERPINA3, Slc22a14, Or2i1, Septin6, Tprg1, Metap1d, Snap23, Mcmdc2, Zfpm1, Lnp1, Ankrd44, Asb17, Ackr1, OR5H15, Hps3, Rab33b, TAS2R10, Dusp28, Nipsnap1, Etf1, Pcdhga3, Pnkd, Atad3a,
OR5AC2, Cacna2d4, Med6, Mtrfr, Trabd, Or5an1, Gdf6, Ifit3, SMIM47, Nup205, Ccm2, Calcrl, Rxrg, Zfp775, Zmynd11, Rtf2, Slc22a5, Dctd, Zfp609, Slc15a5, Smarcad1, Rnft2, LOC107987479, OR5T2, Ppp1r21,
Tmem120a, Tekt3, Kif6, Lrtm1, Rassf10, Hao2, Or14j1, Cdk2ap1, Mageb2, Pif1, Itfg2, Zfyve28, Mrps18c, SERPINB3, Anxa6, Tnfrsf4, Klrd1, Wipf2, Mrpl13, Sectm1b, Atg4d, Dnm2, Otud5, Stx11, Eno1,
OR1A2, Mrgprg, Tac2, OR8H3, Dcun1d4, Rbfox3, Dusp10, Tex9, Enox1, Epdr1, Slc33a2, Mif4gd, SPINK9, Gpr141, Psme1, Ankmy2, Ptger2, Nucb1, Odam, Elmod3, Olfm4, Or8k3, Cd53, Abcc4, Washc4,
Fam185a, Rimklb, Nubp2, Pus10, Aga, Cimip6, Lbp, Ehhadh, Slc23a3, OR7G2, KRTAP13-3, SPIN2B, Rbbp8, Kirrel3, Lce1m, Or2ag2, VN1R5, Klk9, Col6a1, Sf3b3, Cep97, Or51f1, Casp9, Serbp1, Gzmb, Or8d1,
Slco2b1, Or4b1, Tfe3, H2ax, Olr1, Apol6, OR2AJ1, Shb, Slc11a1, Fam228a, Lpar5, Gtsf1, Olfm2, Scgb3a1, Dnah14, Gstm1, Mbtd1, KRTAP4-12, Fuca2, Cd248, Fam246a, Trim26, Serpinb9, Cfap99, Cflar,
Prx, Kcnc1, Aadacl4, Erich3, Or10a3, Zbtb14, Gata1, Lhx3, Zfp365, DEFB4B, Mtmr2, Pstpip2, Cd36, Samd3, Ankrd6, Kcnn4, Pde6c, Extl1, Grk3, Metap2, ZNF831, CIST1, Or5al1, Sft2d1, Robo4,
Lamtor5, Chmp1a, Glipr1l1, Selenos, Cd37, Gal3st3, Tesc, Ube2g1, Srfbp1, Pate3, Fbln2, Scamp3, Olfm1, Best3, C1qtnf1, Tpm4, Ibsp, Sult2a1, Cnot9, Prss2, Pir, Or6k3, Gcnt1, Atp6v1a, Adamtsl3,
Fpr2, Kbtbd7, Chst7, Or4e1, Homez, P2rx6, Rps14, Musk, Epha2, Rnf225, Terf1, Tspyl1, Gphr, Pudp, Tsc22d4, Cops3, Rpl22, Aldh3b2, Il24, Saa4, Mapk11, Ccdc138, Serpinb6a, CCL23, Ptcd1,
Cnpy4, Prph2, Krtap8-1, Serpina1f, Wdpcp, Tab1, Spg7, Gfi1b, Slk, Ttk, Cd5, H4C15, SLCO1A2, PRAMEF7, Cndp2, Rbms2, Hyou1, Cylc2, Cpsf4, Retnlb, Arhgef10l, Npff, Anxa7, Cyp46a1, Gstp1,
Serinc2, Tm4sf5, Smim30, Vps33a, Ifi211, Ang, Rnase6, Plpp1, Wdr55, Pfkfb1, Ift43, Kcnh8, Or10x1, TCL1B, Rmdn1, Cyp17a1, L3mbtl4, Il31ra, ERVFRD-1, Ing4, Eml2, DYNLT2, Csrp1, OR2T7, Klk1,
Timp1, Osbpl1a, Nol6, Or6b3, SUPT20HL2, F2rl2, Dpyd, Pram1, Oas1b, Gabrb3, Tbcel, Prkra, Actl9, Tes, Rab33a, Cox5b, Dynlrb2, Slc9a7, Npc1l1, Spring1, Uqcrc1, Spam1, Fn3k, Atf3, Or10w1,
Trub1, Lama4, Hc, H2al3, Psma6, Slc28a1, Fam174b, Or10ad1, Tor2a, Lmntd1, Sarnp, Chchd2, Plppr3, H2ap, OR2A1, TRIM6-TRIM34, OR51V1, S100z, Tchh, F2rl3, Sirt2, Bpgm, Mroh9, OR4A16, CTAG1B,
Adgrg2, TAS2R13, Cd34, Aoc1, Iqcb1, Dnajc16, Lrp2, Myrf, Sun5, Snapc1, Brinp2, Arhgef7, Hspb8, Glrx3, Or5v1, Awat2, Gpr34, Ptrh2, Cadps2, Med20, Inca1, Capza1, Uhrf1, Pex12, Idi1,
OR14A2, Gfra4, Apba2, Fgd2, Baz1a, Mtbp, SPATA31A1, Utp25, Rims3, Cplx3, Sufu, Calhm4, Cd200r1, Or4d10, Pasd1, Mrps34, Slc24a1, Kpna6, Adat3, Slc17a3, Arx, Synj2, GNG5B, FAM9B, Pgam5,
Dpp7, ZNF233, Tipin, Qtgal, Dmtf1, Or8a1, Sri, Dclk1, Gfy, Cst3, Grm5, Txndc8, Rpl36al, Tmem242, Rtp2, Retsat, Nlrp1a, Utp18, Col3a1, Ap2b1, Hepacam, Ubp1, Fcamr, Rapgef2, CLEC4C,
Pdpk1, Cnot11, Dlgap2, TAS2R40, Slc7a8, Smtn, Cebpzos, Klrc1, Lipe, Luc7l, Pcbp2, CYP2A7, Mrps15, Pla2g2e, Krt5, Tctn1, Kmt5b, Hhipl2, Enox2, Depp1, Tnnt3, Adpgk, Dtd1, Pcdha4, Atp5f1d,
Or8d2, Tas2r142-ps5, Rdh16, Dnajc19, Crnn, Syne3, Cwf19l1, KRTAP10-11, Gkn1, Vwa5b2, Htr2b, SERPINB1, Clec2d, Helq, Rnf11, Cplane1, OR5W2, Nono, Hephl1, Inhba, Saraf, Tmed9, Ccr6, Slamf6, OR4C6,
Erh, Iqub, Csta1, FAM209B, Ppih, Bmp10, Gtf3a, Actbl2, Eci2, Gja5, Paxx, Mapk1ip1l, Smyd5, Srebf1, SLFN12L, Lsamp, Mageb6-ps, Gpr146, Stat6, Areg, Pgap1, Xkr5, Adamts13, Eif4g1, Tceal6
